Relations of Homo sapiens TUBD1 in MSigDB transcription factor motif sets, through Pathway Commons

TUBD1 has its expression controlled by IRF1; IRF7; NR6A1.